Organism: Mus musculus
Source: Alliance of Genome Resources disease annotations
Evidence codes: IEA electronic annotation

Associated genes (1):
- Ccr5 (C-C motif chemokine receptor 5): implicated via orthology, IEA based on CCR5 (Hsa)

Disease: type 1 diabetes mellitus 22
A type 1 diabetes mellitus that has material basis in mutation of the CCR5 gene on chromosome 3p21.31.
Identifier: DOID:0110759
Synonyms: IDDM22; insulin-dependent diabetes mellitus 22; T1D22
Parent terms: is a type 1 diabetes mellitus
